Organism: Homo sapiens
Source: Enrichr library Rummagene transcription factors
Set type: gene sets mined from supplementary tables of open-access papers
Resource: https://rummagene.com/

Genes (61):
ACSF3, ADAM10, AGAP2, ANKRD13B, AP2A2, ARHGAP45, ATRX, CD28, CD6, CHTF18, CLPB, CWF19L1, DGKZ, EEIG1, EIF3A, ETS1, GLE1, GLRX, GNL3L, HNRNPA2B1, IRF2BP2, ITGA6, ITGAL, KCNH2, KIF21B,
KLHL27, LEF1, LRRC8A, MAT2A, MGAT1, MOB3A, MRPS28, MYO1G, NOTCH1, POLM, PSMA6, PTDSS1, PTPN6, RALGDS, RANBP6, RASAL3, RCSD1, RNF44, RPL9, S1PR3, SASH3, SH3BP5, SLA, SLC25A15, SLC6A6,
SPG7, SRSF8, SSBP3, STING1, SWI5, TCF7, TMEM69, TRABD, TSHR, TTC33, VMP1

Gene set: PMC10037107-JEM 20221755 TableS6.docx-0-IL4-p D419G-STAT6 Targets In Jurkats 2 STAT6
Study: PMC10037107
